# IRX6 (iroquois homeobox 6)

Organism: Homo sapiens
Source: ChEA3 tissue library, lymphatic
Content: genes co-expressed with the factor in samples of this tissue

Co-expressed genes (300):
MKX, ZNF833P, S100A6, DEFB124, RASGEF1C, INMT-MINDY4, SLN, TH, RP11-497J7.2, EPO, FRMPD4, RP11-146E13.5, RP11-730G20.2, AMPD1, PABPN1L, EBF3, HFM1, RARRES2, SPMIP6, MYL2, IGLV8-61, RP5-874C20.8, RNF130, ASIP, FAIM2,
TMEM59, RP11-296A16.1, IGHV5-51, RP11-578F21.6, PFN4, CD81, S100A9, FGF16, ARPC4-TTLL3, LA16C-60H5.7, RPS16, KCNQ4, TRAV16, PGC, SYN1, C7, OSMR, GLYATL2, VASP, XPNPEP2, RPL28, TRIM63, C3, PTPRN, WASHC3,
TRDN, LGALS12, CFAP46, UBE2M, ADGRB3, PRPH, TEX264, MAP1LC3C, MFGE8, BEGAIN, PCYT1B, UNC45B, MTIF3, LRRC23, AUP1, MCF2, TDRD3, FCN3, GEM, RNF25, PPP1R3F, TMIGD3, PRDX5, AMPH, SLC4A3,
FKBP7, EIF1, GRIK5, DNAAF11, ANXA11, HPGDS, EFHB, TRAV8-2, FAM13C, ZNF34, HS3ST2, KCNK2, ACTN2, RNF167, FXYD6-FXYD2, GFAP, MAP7D1, TREM2, PSD, COX7A2, ASB9, MYOZ1, AC002985.3, TNNI1, AC007192.4,
SERPINF1, THYN1, LYG1, NTHL1, SPAG7, MYF6, C11orf52, RP3-369A17.6, NPM2, TMEM255A, PRMT1, AQP11, NMNAT3, STX4, KLHL30, CIDEA, SDCBP, NEK11, CHURC1-FNTB, ATP5MF-PTCD1, AIMP1, RP11-343C2.11, PMF1-BGLAP, MAPRE3, IL20RA,
PTHLH, RNF112, METTL9, EIF2D, TNNT2, EBF4, ZFYVE21, LXN, SPAG4, PSME1, GAL3ST1, TM9SF3, RAB3IL1, ZFP37, FAM149A, HMGN5, MYBPC2, ATOX1, CNGB1, NUPR1, TMEM219, SPSB4, GET3, RAB2A, NOP10,
NRAP, LGI4, CRIP2, INTS10, ENOX1, ILKAP, TRIP10, NHEJ1, CLU, FUBP3, PPIB, RIMS4, SNRPD2, CTD-2369P2.10, FGF7, GSTP1, OPTN, ANKZF1, DCTN2, PLCG1, RAP1A, GPX4, PTPRA, SLC25A12, SH3GL1P3,
SGSM3, NAE1, DBH, PRKN, PNPLA4, NCAPH2, SFTPA1, CTNNAL1, TJAP1, CCDC124, NKD2, LRRC24, SEPTIN3, SUGP1, ZNF572, CORO2B, GRIP1, RP11-762I7.5, RXFP1, PIWIL4, BST2, DDX24, UQCR10, ATN1, DALRD3,
DYRK4, PARP6, CLASRP, IFT27, RABAC1, TFPT, FGF1, DRC10, MIR1199, ZFP91-CNTF, KLHL13, TNNT3, PALM2AKAP2, HCN2, TFAP2E, NOS2, TOR1AIP1, TRIM9, XIRP2, RP11-793H13.10, EIF2B3, SPIN2A, COX7A1, MEIS3, RCAN2,
CARMIL3, FXR2, MED24, SORCS1, HDDC2, LOC102724594, RP11-1012A1.4, FMO2, RANGAP1, TLE5, ING4, CAST, CACNA1S, RGS11, STMN2, CABYR, CTHRC1, RP1-130H16.18, ST3GAL4, SPA17, COPS2, XAB2, FOLR2, LDB1, SPATA18,
TCEAL9, CHD3, MPP2, TNNT1, GRIN2C, DNTTIP1, THPO, ZDHHC1, PACSIN3, PMM1, ZNF653, ZNF143, CHRDL1, DAZAP1, COLEC11, NRBP1, TMCO6, UQCRC1, VIT, ACAP1, TRAF3IP2, TRAPPC1, MISO1, CTSF, RRBP1,
FBXO8, MTA2, SMIM5, TYROBP, HTRA1, BEX1, PTS, ATP6AP2, P3H3, KIF7, B4GALNT4, CCDC154, NMB, MYL4, SLC29A2, SNCG, ZSCAN20, ATRIP, CACNA1G, PRCC, BCCIP, THOC6, TNNI2, BMPER, TRPM3
